# Small Vertebrae MP:0004610

Organism: Mus musculus
Source: Enrichr library MGI Mammalian Phenotype Level 4 2024
Set type: genes associated with a phenotype
Resource: http://www.informatics.jax.org/

Genes (17):
- Bmper (BMP-binding endothelial regulator)
- Cbs (cystathionine beta-synthase)
- Cep57 (centrosomal protein 57)
- Dym (dymeclin)
- Fgfr3 (fibroblast growth factor receptor 3)
- Gpr87 (G protein-coupled receptor 87)
- Hdac2 (histone deacetylase 2)
- Irf6 (interferon regulatory factor 6)
- Lbx1 (ladybird homeobox 1)
- Nedd4 (neural precursor cell expressed, developmentally down-regulated 4)
- Nkx3-2 (NK3 homeobox 2)
- Ggt1 (gamma-glutamyltransferase 1)
- Phex (phosphate regulating endopeptidase homolog, X-linked)
- Pofut1 (protein O-fucosyltransferase 1)
- Prkg2 (protein kinase, cGMP-dependent, type II)
- Rps6ka3 (ribosomal protein S6 kinase A3)
- Wnt5a (WNT family member 5A)
